Disease: Dravet syndrome
Species: Homo sapiens
Database: GenCC gene-disease validity submissions
Identifier: MONDO:0011794

Genes (6):
- GABRA1 (gamma-aminobutyric acid type A receptor subunit alpha1): supportive (autosomal dominant, Orphanet) PMID:24623842
- GABRG2 (gamma-aminobutyric acid type A receptor subunit gamma2): supportive (autosomal dominant, Orphanet) PMID:11748509 PMID:21463275
- PCDH19 (protocadherin 19): supportive (autosomal dominant, Orphanet) PMID:19214208 PMID:21463275
- SCN1A (sodium voltage-gated channel alpha subunit 1): supportive (autosomal dominant, Orphanet) PMID:11359211 PMID:12754708
- SCN1B (sodium voltage-gated channel beta subunit 1): supportive (autosomal dominant, Orphanet) PMID:19710327 PMID:21463275
- SCN2A (sodium voltage-gated channel alpha subunit 2): supportive (autosomal dominant, Orphanet) PMID:19783390
